Disease: sideroblastic anemia 5
Species: Rattus norvegicus
Database: Rat Genome Database disease ontology annotations
Description: A sideroblastic anemia that is characterized by abnormal iron accumulation in the mitochondria or erythroid cells that has material basis in compound heterozygous mutation in the HSCB gene on chromosome 22q12.
Identifier: DOID:0061007
Synonyms: SIDBA5
Parent terms: is a autosomal recessive disease; is a sideroblastic anemia
Evidence codes: ISO sequence orthology

Genes annotated directly (1):
- Hscb (HscB mitochondrial iron-sulfur cluster co-chaperone): ISO from OMIM; ISO from ClinVar PMID:25741868
